Organism: Rattus norvegicus
Source: Rat Genome Database disease ontology annotations
Evidence codes: ISO sequence orthology

Genes annotated directly (1):
- Ufsp2 (UFM1-specific peptidase 2): ISO from OMIM; ISO from ClinVar PMID:25741868

Disease: developmental and epileptic encephalopathy 106
A developmental and epileptic encephalopathy characterized by onset of various types of frequent seizures within the first year of life and profound global developmental delay with limited ability to move and absent speech that has material basis in homozygous mutation in the UFSP2 gene on chromosome 4q35.
Identifier: DOID:0070392
Synonyms: DEE106; early infantile epileptic encephalopathy 106
Parent terms: is a autosomal recessive disease; is a developmental and epileptic encephalopathy
